Set: phagocytosis, engulfment (GO:0006911)
Species: Caenorhabditis elegans
Database: WormEnrichr library GO Biological Process AutoRIF
Set type: genes linked to the term through PubMed papers that mention both

Genes (49):
- abi-1 (SH3 domain-containing protein)
- anoh-1 (Anoctamin)
- arf-6 (ADP-ribosylation factor 6)
- arl-8 (ADP-ribosylation factor-like protein 8B)
- atg-18 (Autophagy-related protein 18)
- bec-1 (Beclin homolog)
- ced-1 (Cell death abnormality protein 1)
- ced-10 (Ras-related protein ced-10)
- ced-12 (Cell death abnormality protein 12)
- ced-2 (Cell death abnormality protein 2;SH3 domain-containing protein)
- ced-3 (Cell death protein 3 subunit p17)
- ced-5 (Dedicator of cytokinesis protein 1)
- ced-6 (Cell death protein 6)
- ced-7 (ABC transporter ced-7;ABC transporter domain-containing protein)
- ced-8 (Cell death abnormality protein 8)
- cpl-1 (Cathepsin L-like)
- deg-1 (Degenerin deg-1)
- dyn-1 (Dynamin)
- egl-1 (Programmed cell death activator egl-1)
- epg-5 (Ectopic P granules protein 5)
- epg-9 (Autophagy-related protein 101)
- ina-1 (Integrin alpha ina-1)
- jph-1 (Junctophilin-1)
- lgg-1 (Protein lgg-1)
- lgg-2 (Protein lgg;Protein lgg-2)
- lig-4 (DNA ligase IV)
- lin-29 (C2H2-type domain-containing protein;Zinc finger transcription factor lin-29)
- lst-4 (PX domain-containing protein;Sorting nexin lst-4)
- mec-4 (Degenerin mec-4)
- pdr-1 (E3 ubiquitin-protein ligase parkin;RBR-type E3 ubiquitin transferase;Ubiquitin-like domain-containing protein)
- piki-1 (Phosphatidylinositol 3-kinase piki-1)
- rab-35 (Ras-related protein Rab-35)
- rab-5 (small monomeric GTPase)
- rab-7 (Ras-related protein Rab-7a)
- scav-1 (SCAVenger receptor (CD36 family) related)
- scrm-1 (Phospholipid scramblase)
- sem-5 (Sex muscle abnormal protein 5)
- slcr-46.3 (Proton-coupled folate transporter)
- sli-1 (E3 ubiquitin-protein ligase CBL)
- snx-6 (PX domain-containing protein;Sorting nexin/Vps5-like C-terminal domain-containing protein)
- srgp-1 (Rho-GAP domain-containing protein)
- stim-1 (Stromal interaction molecule 1)
- tat-1 (Phospholipid-transporting ATPase tat-1)
- tbc-2 (PH domain-containing protein)
- ttr-52 (Transthyretin-like protein 52)
- unc-73 (CRAL-TRIO domain-containing protein;DH domain-containing protein;Rho guanine nucleotide exchange factor 26;Triple functional domain protein)
- vps-34 (Phosphatidylinositol 3-kinase catalytic subunit type 3)
- vps-41 (Vacuolar protein sorting-associated protein 41 homolog)
- wee-1.3 (Membrane-associated tyrosine- and threonine-specific cdc2-inhibitory kinase wee-1.3)
